Gene set: Nephrocalcinosis
Species: Homo sapiens
Database: Harmonizome dataset DISEASES Text-mining Gene-Disease Association Evidence Scores 2025
Set type: disease
Association: gene-disease associations from automated text-mining of biomedical literature
Measurement: association by text-mining

Genes (342):
CLDN16, CLCN5, AGXT, PTH, CLDN19, GRHPR, HOGA1, CASR, OCRL, SLC34A3, ATP6V1B1, FGF23, KCNJ1, CLCNKB, CYP24A1, ATP6V0A4, PHEX, SLC12A1, SLC34A1, FAM20A, BSND, SLC4A1, CLDN14, EMP1, SLC12A3,
WDR72, SLC26A1, FAM20C, CYP27B1, CLDN10, TRPV5, CLCNKA, ALPL, TRPM6, OSGEP, PHC3, REN, ALB, ENPP1, FOXI1, DNAH8, MAGED2, ADH1A, KL, AQP2, LRP2, SPP1, CDC73, CYP2R1, PTHLH,
SLC26A6, CNNM2, UMOD, CA2, FAM20B, CUBN, GCM2, GC, MEN1, SLC34A2, AMBP, OAT, AP2S1, CNNM4, GNA11, ACE, B2M, PTH1R, KCNA3, FXYD2, SLC4A4, ENAM, CLDN2, SLC7A9, MEPE,
DMP1, SLC9A3, HSD11B2, SLC26A3, HAO1, WNK4, CTNS, PRODH2, AMBN, ARSJ, TRPV6, AMMECR1, SLC3A1, ADH4, CLDN3, GALNT3, ATP12A, BGLAP, ATP4A, KCNJ10, CLDN8, ROGDI, SLC22A12, SLC2A9, APRT,
CLDN15, ATP6V1C2, SLC26A4, SLC26A7, COQ8B, CLDN4, SLC20A2, MMP20, CLDN1, AVP, WNK1, INS, ABCC6, KLK4, TNFSF11, KLHL3, INPP5B, CLCN7, FAM111A, ODAPH, GNAS, MGP, DLX3, HNF1B, ADH1B,
COL4A5, PCBD1, AMTN, OGA, HAVCR1, ATP6V0A1, AIRE, CYP27A1, NR3C2, PKHD1, CLCN4, SACK1H, CLDN12, POMC, AGT, S100G, CST3, CLDN7, IGF1, SLC13A2, FGFR1, CLDN11, CFTR, CLDN6, KCNJ16,
KCNA1, SLC26A2, AHSG, LDHA, SLC5A1, RRAGD, RUNX2, TCIRG1, SLC12A7, COL4A3, AMELX, GDNF, SLC24A4, TJP1, NLRP3, MMP25, SOST, IL1B, SCNN1G, PHOSPHO1, ESPN, SLC20A1, TRPM7, EPO, RET,
NPHS1, ACP4, RHBG, TRNT1, SCNN1B, SLC4A7, CLDN9, SLC41A1, SMAD9, AVPR2, CLCN3, CALB1, ENTPD2, SLC2A2, HPRT1, INSR, FGF7, GPT, CYP3A4, ANXA2, MARVELD2, NPHS2, STX16, AMN, SLC9A4,
SLC17A1, RHCG, COL4A4, SFRP4, NPHP1, FAH, IL6, SLC13A1, CKMT2, CKMT1B, NXT2, SLC37A4, CKB, CKM, CLDN5, ACP5, AQP1, TNF, ATP7B, SLC26A11, PLPPR4, OSTM1, SLC26A9, SLC8A1, SLC5A2,
TGFB1, CRP, EVC, NLRP5, ATP13A4, PDZK1, CNNM1, EMC10, PRL, MPDZ, TBCE, OCLN, SLC4A8, COQ6, CCDC158, INPP5K, ATP2B1, HPD, APOL1, ALG3, SLC12A2, EVC2, TNFRSF11B, SLC26A8, RTL9,
DSPP, PEX6, CYP11B1, FGF10, LCN2, FN1, FGF9, CHSY3, ANKH, FGF8, GAPDH, C4BPB, CLCN1, PAX2, FGF16, FGF3, TRPC6, TMEM164, FGF18, SLC7A7, TLR4, GATA3, F2, FGF22, FGF6,
CLCN2, FGF20, PTH2R, FGF17, FGF5, GPR68, FGF4, ELN, SLC4A2, INF2, ADCY10, INPP5E, ATP1A1, PLPPR3, CBS, GYPA, APOM, EGF, COL1A1, TRPC3, TPO, TBX1, PXDNL, CA14, GCG,
PXDN, STK39, MSX2, XDH, CSH1, MARVELD3, IL18, DGKE, COQ2, FGFR3, SDF4, ATP1A4, CDKN1B, PKNOX1, VPS33B, NADSYN1, PRKACG, ARHGAP1, PRKACA, WNK3, CA6, SPARC, PRKACB, SP7, SCNN1A,
CSH2, CLDN18, KCNMA1, TG, LAMA2, STIM1, CASP1, TRIM21, CD4, ITGB6, HNF4A, MPV17, COL1A2, FGFR4, CYP11B2, IRF1, CTNNB1
